PMC7886651 F1
Homo sapiens, Enrichr library PFOCR Pathways 2023

Study: PMC7886651
Set type: genes read from a pathway figure of a published paper
Resource: https://pfocr.wikipathways.org/

Genes (10):
- STAT3 (signal transducer and activator of transcription 3)
- FOXP3 (forkhead box P3)
- IL21 (interleukin 21)
- STAT1 (signal transducer and activator of transcription 1)
- STAT6 (signal transducer and activator of transcription 6)
- IRF4 (interferon regulatory factor 4)
- BCL6 (BCL6 transcription repressor)
- GATA3 (GATA binding protein 3)
- CD4 (CD4 molecule)
- IFNG (interferon gamma)
